Organism: Homo sapiens
Source: ChEA3 tissue library, circulatory
Content: genes co-expressed with the factor in samples of this tissue

Co-expressed genes (300):
PPP4R3B TIA1 CREB1 RB1 ZNF24 PUM2 C2CD5 PAPOLA SF3B1 SOS2 FCHO2 WAC ZFYVE16 UBXN7 RC3H2 TASOR MATR3 SLF2 ICE2 GABPA ZBTB26 ZNF678 ATF2 SP1 GNAQ
MBTD1 TCF12 PJA2 RBM26 FAR1 ZC3H11A CAMSAP2 PDS5A NSD3 SMARCA2 ZMYM2 MAPK8 LATS1 FBXL3 PRKD3 KLF12 XRN1 DNAJB14 RSF1 CTDSPL2 PTAR1 PHF20L1 ATF7IP SOS1 APPBP2
DDX17 DICER1 CAPN7 SENP6 CDK19 PPIP5K2 SEPSECS MED13 USP33 ZNF84 SP3 BCLAF1 PIAS1 SPOPL SRSF11 ZNF518A IREB2 CASD1 MBNL3 HP1BP3 ARFGEF1 ZBTB44 CEP57 MOB1A SUPT20H
PKN2 SCYL2 DPP8 DCP2 TMEM123 ATE1 HECTD2 ZKSCAN8 SCAF11 TENT2 CHM OTUD4 RFX7 ZMYND11 TRMT13 BMPR2 PPP1R12A RFX3 LYSMD3 DPY19L4 JAK2 PCM1 TAOK1 PHIP ITSN2
ZNF280D GNB4 FMR1 SMAD5 LCORL MED13L IRAK4 PUS10 ATAD2B N4BP2 VAMP4 BAZ2B AKT3 AEBP2 RHOT1 THUMPD1 CD164 ARHGEF6 VPS54 NPHP3 ZHX1 AFF1 ATRX ZNF507 BPTF
NCBP3 TMOD3 NFAT5 CNTLN CILK1 WASHC4 MLLT10 TBC1D12 RCHY1 APPL1 ZNF654 FNTA ZNF770 BBX STAU2 RBAK UBXN4 NPAT PTBP3 ERBIN EPC2 PDS5B ERAP1 SIKE1 TOP2B
SREK1 TRIM33 ANKRD26 PPP4R3A BRWD3 CHD9 PAPOLG ZNF107 ACAP2 NFXL1 CUL5 PBRM1 DNAJC10 RCOR3 DCAF17 STX17 TJP1 CLK4 TOGARAM1 ZDHHC17 ARID2 VEZF1 CCNT2 AP5M1 CEP135
ZNF12 UBN2 BRD10 ZDHHC21 TXLNGY XIAP VPS36 AKAP11 CASP8AP2 CREBZF RBL2 DMTF1 RPS6KB1 ZNF33B MAP4K5 RNF146 ATP8A1 MON2 ZNF33A SMAD4 CCSER2 CCDC88A U2SURP TRAPPC8 HELZ
NIPBL ARL5B KMT5B GTF2A1 ATOSA QKI MARF1 ZMYM6 BNIP2 PURB CCP110 ELK4 KIF5B FRYL PLEKHA1 ZNF638 FAM76B FAM117B NEMF BMP2K RFC1 FOXN3 TBCK KDM3A PIKFYVE
SECISBP2L CENPC SMARCAD1 CD302 CPSF2 MBD5 ZNF292 PCMTD2 DENND4C FNDC3A TRIP11 DCAF10 WASL ZNF148 STAG1 KAT6B ARHGEF12 NUFIP2 ATP11B CCDC14 MBNL2 OGT ZMYM4 EXOC5 RABGAP1
SEC24B PDIK1L PTEN LUC7L3 VPS13C CD2AP TTC14 PIK3CA MAP3K1 FYTTD1 CNOT6L BKGD CDC73 NCOR1 ODF2L CRYBG3 KAT2B USP15 POLK S100PBP GUCY1B1 CEP162 CEP112 SYNRG QSER1
DDI2 HNRNPU ROCK1 ZNF644 POLI DHX36 MTND5P26 UHRF2 PHC3 PCNP GATAD1 ZKSCAN1 BLTP1 ZNF776 TNKS2 RBM27 CCDC90B USP34 MARCHF7 LNPEP RAB8B DDHD2 LRCH2 MORC3 ZZZ3

Transcription factor: CGGBP1 (CGG triplet repeat binding protein 1)
